Organism: Schizosaccharomyces pombe
Source: PomBase single-locus phenotype annotations

Genes whose perturbation gives this phenotype (2):
- asp1 (inositol hexakisphosphate kinase/inositol pyrophosphate synthase): asp1delta (deletion, Substance quantification) PMID:38940614; asp1-D333A (amino_acid_mutation, Not assayed or wild type, Substance quantification) PMID:38940614
- kcs1 (inositol polyphosphate kinase): kcs1-R332T (amino_acid_mutation, Not assayed or wild type, Substance quantification) PMID:38940614

Phenotype: decreased cellular 1-IP7 level
A cell phenotype observed in the vegetative growth phase of the life cycle in which the amount of 1-diphospho-1D-myo-inositol 2,3,4,5,6-pentakisphosphate (1-IP7) is lower than normal.
Identifier: FYPO:0008283
Parent terms: is a decreased cellular myo-inositol level
